Transcription factor: Gfi1 (growth factor independent 1 transcription repressor)
Species: Mus musculus
Database: TransmiR v3, ChIP-seq

Level 1: binding at a predicted promoter (117):
- mmu-let-7i
- mmu-mir-101c
- mmu-mir-106b
- mmu-mir-1192
- mmu-mir-12180
- mmu-mir-12185
- mmu-mir-12186
- mmu-mir-12187
- mmu-mir-12191
- mmu-mir-12192
- mmu-mir-12193
- mmu-mir-12194
- mmu-mir-12197
- mmu-mir-12198
- mmu-mir-12201
- mmu-mir-12202
- mmu-mir-12205
- mmu-mir-12206
- mmu-mir-126a
- mmu-mir-1271
- mmu-mir-132
- mmu-mir-138-2
- mmu-mir-1843a
- mmu-mir-185
- mmu-mir-1932
- mmu-mir-1934
- mmu-mir-1945
- mmu-mir-1946b
- mmu-mir-196a-1
- mmu-mir-1970b
- mmu-mir-1970c
- mmu-mir-1983
- mmu-mir-204
- mmu-mir-212
- mmu-mir-219a-1
- mmu-mir-21a
- mmu-mir-21b
- mmu-mir-23b
- mmu-mir-24-1
- mmu-mir-25
- mmu-mir-27b
- mmu-mir-28a
- mmu-mir-3057
- mmu-mir-3075
- mmu-mir-3076
- mmu-mir-3079
- mmu-mir-3083b
- mmu-mir-3086
- mmu-mir-330
- mmu-mir-338
- mmu-mir-3473c
- mmu-mir-34b
- mmu-mir-34c
- mmu-mir-3572
- mmu-mir-3971
- mmu-mir-467h
- mmu-mir-504
- mmu-mir-5098
- mmu-mir-5104b
- mmu-mir-5119
- mmu-mir-5126
- mmu-mir-5128
- mmu-mir-5129
- mmu-mir-5136
- mmu-mir-551b
- mmu-mir-5615-1
- mmu-mir-5620
- mmu-mir-5627
- mmu-mir-6236
- mmu-mir-6347
- mmu-mir-6376
- mmu-mir-6539
- mmu-mir-6546
- mmu-mir-690
- mmu-mir-6901
- mmu-mir-6921
- mmu-mir-6922
- mmu-mir-6935
- mmu-mir-6940
- mmu-mir-695
- mmu-mir-6977
- mmu-mir-7000
- mmu-mir-7004
- mmu-mir-7006
- mmu-mir-7012
- mmu-mir-7018
- mmu-mir-7022
- mmu-mir-7033
- mmu-mir-7036a
- mmu-mir-7040
- mmu-mir-7055
- mmu-mir-7059
- mmu-mir-706
- mmu-mir-7060
- mmu-mir-7065
- mmu-mir-707
- mmu-mir-7085
- mmu-mir-7088
- mmu-mir-713
- mmu-mir-7227
- mmu-mir-7233
- mmu-mir-7235
- mmu-mir-7578
- mmu-mir-762
- mmu-mir-7655
- mmu-mir-7657
- mmu-mir-7658
- mmu-mir-7671
- mmu-mir-7676-2
- mmu-mir-7b
- mmu-mir-8109
- mmu-mir-8115
- mmu-mir-8120
- mmu-mir-879
- mmu-mir-9-3
- mmu-mir-93
- mmu-mir-9718

Level 2: binding at a promoter supported by high-throughput data (322):
mmu-mir-501, mmu-mir-6516, mmu-mir-30c-2, mmu-mir-7082, mmu-mir-3062, mmu-mir-7034, mmu-mir-7017, mmu-mir-7030, mmu-mir-7238, mmu-mir-8098, mmu-mir-721, mmu-mir-7070, mmu-mir-7079, mmu-mir-29b-1, mmu-mir-7037, mmu-mir-1931, mmu-mir-7212, mmu-mir-210, mmu-mir-326, mmu-mir-532, mmu-mir-7042, mmu-mir-6929, mmu-mir-7090, mmu-mir-6538, mmu-mir-322,
mmu-mir-3473g, mmu-mir-6952, mmu-mir-7667, mmu-mir-7002, mmu-mir-6942, mmu-mir-8108, mmu-mir-872, mmu-mir-761, mmu-mir-3535, mmu-mir-7001, mmu-mir-191, mmu-mir-6967-2, mmu-mir-7057, mmu-mir-29b-2, mmu-mir-1933, mmu-mir-30d, mmu-mir-6992, mmu-mir-7052, mmu-mir-697, mmu-mir-7663, mmu-mir-6954, mmu-mir-719, mmu-mir-1191a, mmu-mir-6903, mmu-mir-7073,
mmu-let-7d, mmu-mir-1929, mmu-mir-8104, mmu-mir-686, mmu-mir-7061, mmu-mir-7071, mmu-mir-6932, mmu-mir-7083, mmu-mir-29a, mmu-mir-6907, mmu-mir-1958, mmu-mir-1966, mmu-mir-6962, mmu-mir-7031, mmu-mir-5116, mmu-mir-6934, mmu-mir-7084, mmu-mir-7003, mmu-mir-3068, mmu-mir-6769b, mmu-mir-6993, mmu-mir-30a, mmu-mir-207, mmu-mir-6951, mmu-mir-6985,
mmu-mir-6938, mmu-mir-8106, mmu-mir-7092, mmu-mir-6904, mmu-mir-6914, mmu-mir-7673, mmu-mir-7674, mmu-mir-6943, mmu-mir-29c, mmu-mir-1948, mmu-mir-1951, mmu-mir-3101, mmu-mir-6908, mmu-mir-6998, mmu-mir-1306, mmu-mir-6975, mmu-mir-8112, mmu-mir-546, mmu-mir-3112, mmu-mir-219c, mmu-mir-8107, mmu-mir-7078, mmu-mir-8118, mmu-mir-3064, mmu-mir-6959,
mmu-mir-1896, mmu-mir-1291, mmu-mir-7669, mmu-mir-7670, mmu-mir-6912, mmu-mir-6979, mmu-mir-7019, mmu-mir-1947, mmu-mir-186, mmu-mir-6967-1, mmu-mir-423, mmu-mir-7666, mmu-mir-7064, mmu-mir-491, mmu-mir-1930, mmu-mir-5122, mmu-mir-3095, mmu-mir-7038, mmu-mir-6964, mmu-mir-103-1, mmu-mir-6933, mmu-mir-101b, mmu-mir-5130, mmu-mir-362, mmu-mir-7654,
mmu-mir-6965, mmu-mir-7036b, mmu-mir-542, mmu-mir-5617, mmu-mir-324, mmu-mir-151, mmu-mir-6928, mmu-mir-339, mmu-mir-3098, mmu-mir-8093, mmu-mir-7081, mmu-mir-6968, mmu-mir-5618, mmu-mir-6947, mmu-mir-7115, mmu-mir-6899, mmu-mir-677, mmu-mir-6930, mmu-mir-7650, mmu-mir-5101, mmu-mir-6958, mmu-mir-16-2, mmu-mir-450b, mmu-mir-1981, mmu-mir-6402,
mmu-mir-6955, mmu-mir-5619, mmu-mir-3061, mmu-mir-1982, mmu-mir-450a-2, mmu-mir-450a-1, mmu-mir-7016, mmu-mir-7068, mmu-mir-1950, mmu-mir-6920, mmu-mir-148b, mmu-mir-6948, mmu-mir-7024, mmu-mir-500, mmu-mir-3103, mmu-mir-6999, mmu-mir-30c-1, mmu-mir-5134, mmu-mir-6997, mmu-mir-6925, mmu-mir-6353, mmu-mir-7049, mmu-mir-6418, mmu-mir-6371, mmu-mir-6931,
mmu-mir-7015, mmu-mir-3569, mmu-mir-760, mmu-mir-6994, mmu-mir-31, mmu-mir-147, mmu-mir-7054, mmu-mir-7236, mmu-mir-1190, mmu-mir-5710, mmu-mir-103-2, mmu-mir-704, mmu-mir-15b, mmu-mir-7672, mmu-mir-7682, mmu-mir-1955, mmu-mir-702, mmu-mir-320, mmu-mir-6988, mmu-mir-3473d, mmu-mir-1943, mmu-mir-7013, mmu-mir-6897, mmu-mir-331, mmu-mir-219b,
mmu-mir-5624, mmu-mir-7008, mmu-mir-6946, mmu-mir-3618, mmu-mir-503, mmu-mir-3069, mmu-mir-6541, mmu-mir-7a-1, mmu-mir-6961, mmu-mir-6900, mmu-mir-7051, mmu-mir-7021, mmu-mir-3092, mmu-mir-7665, mmu-mir-7662, mmu-mir-5123, mmu-mir-7028, mmu-mir-6391, mmu-mir-7027, mmu-mir-664, mmu-mir-16-1, mmu-mir-22, mmu-mir-6400, mmu-mir-7063, mmu-mir-340,
mmu-mir-1898, mmu-mir-7652, mmu-mir-1902, mmu-mir-3094, mmu-mir-678, mmu-mir-6953, mmu-mir-3077, mmu-mir-350, mmu-mir-5125, mmu-mir-693, mmu-mir-7069, mmu-mir-7023, mmu-mir-7026, mmu-mir-5113, mmu-mir-153, mmu-let-7f-2, mmu-mir-33, mmu-let-7a-1, mmu-mir-5616, mmu-mir-5133, mmu-mir-877, mmu-mir-1892, mmu-mir-7225, mmu-mir-5131, mmu-mir-6916,
mmu-mir-7219, mmu-mir-5100, mmu-mir-6902, mmu-mir-6986, mmu-mir-7089, mmu-mir-1893, mmu-mir-7237, mmu-mir-30e, mmu-mir-744, mmu-mir-7677, mmu-mir-8097, mmu-mir-7119, mmu-mir-5625, mmu-mir-1938, mmu-mir-6407, mmu-mir-15a, mmu-mir-7077, mmu-mir-1927, mmu-mir-3473e, mmu-mir-1843b, mmu-mir-6918, mmu-mir-7009, mmu-mir-5106, mmu-mir-6392, mmu-mir-351,
mmu-mir-6984, mmu-mir-1894, mmu-mir-188, mmu-mir-7648, mmu-mir-6915, mmu-mir-6905, mmu-mir-1b, mmu-mir-1962, mmu-mir-8094, mmu-mir-8092, mmu-mir-3084-1, mmu-let-7g, mmu-mir-3113, mmu-mir-688, mmu-mir-107, mmu-mir-7043, mmu-mir-6966, mmu-mir-5046, mmu-mir-1949, mmu-mir-7041, mmu-mir-128-1, mmu-mir-6971, mmu-mir-32, mmu-let-7f-1, mmu-mir-26a-2,
mmu-mir-6403, mmu-mir-6399, mmu-mir-1960, mmu-mir-7647, mmu-mir-148a, mmu-mir-6970, mmu-mir-7029, mmu-mir-3067, mmu-mir-3066, mmu-mir-8095, mmu-mir-425, mmu-mir-7675, mmu-mir-1967, mmu-mir-5621, mmu-mir-692-1, mmu-mir-1839, mmu-mir-98, mmu-mir-3474, mmu-mir-3084-2, mmu-mir-6345, mmu-mir-6898, mmu-mir-7053
